gap junction assembly
Gallus gallus, Gene Ontology annotations

Assembly of gap junctions, which are found in most animal tissues, and serve as direct connections between the cytoplasms of adjacent cells. They provide open channels through the plasma membrane, allowing ions and small molecules (less than approximately a thousand daltons) to diffuse freely between neighboring cells, but preventing the passage of proteins and nucleic acids.

Identifier: GO:0016264
Parent terms: is a cell-cell junction assembly
Aspect: biological process
Evidence codes: IEA electronic annotation

Genes annotated directly (2):
- GJA5 (gap junction protein alpha 5): involved in, IEA
- GJC3 (gap junction protein gamma 3): involved in, IEA
